# Craniofacial and skeletal defects

Organism: Homo sapiens
Source: Enrichr library Rare Diseases AutoRIF Gene Lists
Set type: genes associated with a disease
Resource: https://amp.pharm.mssm.edu/geneshot/

Genes (137):
- SH3PXD2B (SH3 and PX domains 2B)
- EDN1 (endothelin 1)
- PTH (parathyroid hormone)
- ANKH (ANKH inorganic pyrophosphate transport regulator)
- CAD (carbamoyl-phosphate synthetase 2, aspartate transcarbamylase, and dihydroorotase)
- HDAC4 (histone deacetylase 4)
- COL2A1 (collagen type II alpha 1 chain)
- GNAS (GNAS complex locus)
- FGFR2 (fibroblast growth factor receptor 2)
- ANKRD11 (ankyrin repeat domain 11)
- FGF8 (fibroblast growth factor 8)
- FGD1 (FYVE, RhoGEF and PH domain containing 1)
- POLE (DNA polymerase epsilon, catalytic subunit)
- SATB2 (SATB homeobox 2)
- LMNA (lamin A/C)
- PAX6 (paired box 6)
- C2 (complement C2)
- FGF9 (fibroblast growth factor 9)
- RAD21 (RAD21 cohesin complex component)
- CD34 (CD34 molecule)
- MSX2 (msh homeobox 2)
- NIPBL (NIPBL cohesin loading factor)
- GTF2I (general transcription factor IIi)
- HAND2 (heart and neural crest derivatives expressed 2)
- GPI (glucose-6-phosphate isomerase)
- SMS (spermine synthase)
- SMAD4 (SMAD family member 4)
- TGFBR2 (transforming growth factor beta receptor 2)
- GTF2IRD1 (GTF2I repeat domain containing 1)
- DLX2 (distal-less homeobox 2)
- WNT1 (Wnt family member 1)
- DLX6 (distal-less homeobox 6)
- SKI (SKI proto-oncogene)
- BMP7 (bone morphogenetic protein 7)
- TGFB1 (transforming growth factor beta 1)
- CASP3 (caspase 3)
- MMP2 (matrix metallopeptidase 2)
- RARS1 (arginyl-tRNA synthetase 1)
- GLI3 (GLI family zinc finger 3)
- DMP1 (dentin matrix acidic phosphoprotein 1)
- SMAD3 (SMAD family member 3)
- EBP (EBP cholestenol delta-isomerase)
- CANT1 (calcium activated nucleotidase 1)
- GLI2 (GLI family zinc finger 2)
- FRY (FRY microtubule binding protein)
- FGFR4 (fibroblast growth factor receptor 4)
- SHH (sonic hedgehog signaling molecule)
- DLX3 (distal-less homeobox 3)
- FMOD (fibromodulin)
- TFAP2C (transcription factor AP-2 gamma)
- CAST (calpastatin)
- EXT1 (exostosin glycosyltransferase 1)
- FGF10 (fibroblast growth factor 10)
- REN (renin)
- EDA (ectodysplasin A)
- CTSK (cathepsin K)
- NOTCH2 (notch receptor 2)
- SEC23A (SEC23 homolog A, COPII component)
- TWIST2 (twist family bHLH transcription factor 2)
- RUNX2 (RUNX family transcription factor 2)
- SMAD2 (SMAD family member 2)
- WDR35 (WD repeat domain 35)
- SETBP1 (SET binding protein 1)
- GSC (goosecoid homeobox)
- SCD (stearoyl-CoA desaturase)
- DLX1 (distal-less homeobox 1)
- LEF1 (lymphoid enhancer binding factor 1)
- BMPER (BMP binding endothelial regulator)
- COL1A1 (collagen type I alpha 1 chain)
- ESCO2 (establishment of sister chromatid cohesion N-acetyltransferase 2)
- POR (cytochrome p450 oxidoreductase)
- HRAS (HRas proto-oncogene, GTPase)
- SMO (smoothened, frizzled class receptor)
- SOX9 (SRY-box transcription factor 9)
- KY (kyphoscoliosis peptidase)
- TBX1 (T-box transcription factor 1)
- ZMPSTE24 (zinc metallopeptidase STE24)
- IHH (Indian hedgehog signaling molecule)
- IBSP (integrin binding sialoprotein)
- MSX1 (msh homeobox 1)
- RAI1 (retinoic acid induced 1)
- FGFR1 (fibroblast growth factor receptor 1)
- FGFR3 (fibroblast growth factor receptor 3)
- NELL1 (neural EGFL like 1)
- ROR2 (ROR family WNT receptor 2)
- CA2 (carbonic anhydrase 2)
- TRPS1 (transcriptional repressor GATA binding 1)
- WNT5A (Wnt family member 5A)
- TGFBR1 (transforming growth factor beta receptor 1)
- COL11A1 (collagen type XI alpha 1 chain)
- TFAP2A (transcription factor AP-2 alpha)
- PTPN11 (protein tyrosine phosphatase non-receptor type 11)
- FLNA (filamin A)
- FGF23 (fibroblast growth factor 23)
- GJA1 (gap junction protein alpha 1)
- WDR19 (WD repeat domain 19)
- SPARC (secreted protein acidic and cysteine rich)
- MSC (musculin)
- EFNB1 (ephrin B1)
- IFT122 (intraflagellar transport 122)
- AMER1 (APC membrane recruitment protein 1)
- SEC24D (SEC24 homolog D, COPII component)
- GPC4 (glypican 4)
- PITX2 (paired like homeodomain 2)
- TG (thyroglobulin)
- MYF5 (myogenic factor 5)
- C3 (complement C3)
- CHAT (choline O-acetyltransferase)
- C6 (complement C6)
- SRCAP (Snf2 related CREBBP activator protein)
- TNFSF11 (TNF superfamily member 11)
- TGFB3 (transforming growth factor beta 3)
- SIX1 (SIX homeobox 1)
- FGF2 (fibroblast growth factor 2)
- FAS (Fas cell surface death receptor)
- RHO (rhodopsin)
- BMP2 (bone morphogenetic protein 2)
- FOXC1 (forkhead box C1)
- BRAF (B-Raf proto-oncogene, serine/threonine kinase)
- TGFB2 (transforming growth factor beta 2)
- BGN (biglycan)
- FGF18 (fibroblast growth factor 18)
- MASP1 (MBL associated serine protease 1)
- PTCH1 (patched 1)
- SOX10 (SRY-box transcription factor 10)
- DLX5 (distal-less homeobox 5)
- SMC3 (structural maintenance of chromosomes 3)
- FBN1 (fibrillin 1)
- SP7 (Sp7 transcription factor)
- EVC (EvC ciliary complex subunit 1)
- FH (fumarate hydratase)
- ALPL (alkaline phosphatase, biomineralization associated)
- STAT3 (signal transducer and activator of transcription 3)
- SMAD1 (SMAD family member 1)
- BMP4 (bone morphogenetic protein 4)
- IFT43 (intraflagellar transport 43)
- LONP1 (lon peptidase 1, mitochondrial)
